Factor: snpc-3.4 (snRNA-activating protein complex subunit 3)
Species: Caenorhabditis elegans
Database: GTRD 18.06
Method: at least one ChIP-seq meta-cluster of the factor in the promoter, -1000 to +100 bp from the transcription start site

Bound genes (455):
21ur-10291, 21ur-10927, 21ur-13599, 21ur-13616, 21ur-13723, 21ur-138, 21ur-14078, 21ur-14318, 21ur-1872, 21ur-5629, 21ur-8258, 21ur-8789, 21ur-9572, 21ur-9650, acs-13, afmd-2, alg-5, aly-2, ash-2, attf-2, atx-2, B0280.21, B0280.22, C01G8.1, C02D4.10,
C02D4.8, C02D4.t1, C05H8.3, C05H8.4, C06A1.9, C07A9.14, C08D8.3, C08D8.6, C16A3.15, C16C10.13, C16D9.10, C16D9.11, C16D9.13, C17C3.22, C17C3.23, C17G10.14, C17H12.36, C18A3.12, C18A3.14, C23G10.1, C26F1.13, C26F1.14, C26F1.3, C27A2.10, C27A2.t1,
C28A5.7, C30C11.14, C33A12.3, C34C12.8, C46C2.12, C47B2.2, C47E8.4, C52E4.14, C52E4.8, C53B7.8, C53C7.t1, C53C7.t2, C56C10.14, C56C10.15, cbd-1, cct-8, cdc-48.1, cdk-1, clec-57, cmtr-1, cogc-2, coh-4, col-63, cox-5A, cox-5B,
cox-6A, cox-6B, cpg-1, cpg-2, cpz-1, ctf-4, ctnb-1, cup-14, cyc-2.1, D1046.11, D1046.6, D1046.t1, D1086.3, daf-10, dcs-1, ddp-1, dnj-13, drr-2, E04F6.6, ecps-1, eef-1G, eelo-2, egg-4, egg-5, egrh-2,
eif-3.C, ekl-4, epc-1, F01D5.12, F01D5.14, F07A11.9, F08H9.10, F08H9.11, F09G2.14, F09G2.2, F10C1.16, F10C1.t1, F14H8.8, F15D3.t1, F15G9.8, F15G9.t1, F15G9.t2, F17C11.15, F22F1.6, F22F1.9, F22F1.t7, F25H2.15, F26E4.14, F26E4.16, F29B9.11,
F30H5.4, F32B5.9, F32E10.10, F36A2.7, F36A2.9, F38E11.10, F38E11.11, F38E11.9, F39G3.3, F39H2.3, F42C5.12, F43G6.16, F43G6.3, F44A2.10, F44A2.t1, F46G11.11, F46G11.19, F46G11.t1, F46G11.t2, F47G4.9, F54D5.18, F54D5.22, F54D5.9, F54D8.7, F54E7.10,
F54E7.11, F54F11.6, F55A11.10, F55A11.11, F55A11.13, F56F3.10, F56F3.11, F58G1.11, F58G1.12, F59C12.10, F59C12.11, F59C12.9, F59C12.t3, F59C6.15, F59C6.18, F59C6.19, fau-1, fre-1, fust-1, gfat-1, gpa-1, gpd-1, H27M09.5, H27M09.6, H41C03.3,
hat-1, hcp-3, hcp-4, herd-1, his-67, his-68, hmg-6, hrde-1, hrpk-1, hrpu-1, hsb-1, hsp-110, hsp-16.20, hsp-60, hsp-90, hsr-9, icd-1, ifet-1, iff-1, jmjd-1.2, K01A12.9, K01A12.t2, K01A12.t4, K01A12.t5, K02C4.2,
K02C4.8, K05F1.6, K07C10.2, K07C10.6, K08B5.8, K11E4.7, K11E4.9, K11E4.t5, K11E4.t6, K11H12.12, K11H12.13, K11H12.8, K11H12.t1, kbp-4, kel-3, kin-35, klp-10, klp-15, klp-18, klp-7, knl-3, kvs-3, larp-1, lbp-9, lea-1,
lep-2, let-99, lin-54, lin-9, linc-44, M01E5.t1, M03C11.3, M03D4.78, M04F3.2, M163.11, M163.20, M163.t2, M28.13, mcm-2, mcm-4, mdt-6, mei-2, mex-1, mex-5, mir-35, mir-354, mir-36, mir-37, mir-38, mir-39,
mir-40, mir-41, mir-4936, mir-8196.1, mir-8196.2, mrg-1, mrpr-1, mrps-21, mrps-28, nasp-2, ndub-8, nduc-2, nduf-9, nhr-86, nmat-2, nosr-1, npp-3, ntl-11, par-2, pcn-1, pcrg-1, pgk-1, pid-5, pos-1, ppk-2,
pqn-20, puf-11, puf-3, pygl-1, R151.11, R151.12, rab-18, rab-5, rec-8, rib-2, rpa-2, rpb-12, rpi-2, rpl-12, rpl-15, rpl-18A, rpl-23, rpl-29, rpl-3, rpl-35, rpl-39, rpl-41.2, rpl-6, rpl-7A, rplp-2.1,
rpn-3, rpr-1, rps-11, rps-12, rps-15, rps-19, rps-20, rps-28, rps-3A, rrn-4.15, rsl-24D1, rsp-6, rsp-7, scc-2, sec-31, sec-61.B, set-16, set-21, sgo-1, ska-3, sls-2.1, sls-2.13, sls-2.14, sls-2.15, sls-2.16,
sls-2.18, sls-2.2, sls-2.4, sls-2.5, sls-2.8, sls-2.9, smy-1, smy-2, smy-3, smy-9, snr-4, snu-13, spat-2, spcs-2, spe-39, spig-18, spn-4, sql-1, sre-23, srz-97, suf-1, sup-6, swp-1, syp-3, syp-4,
syp-5, syp-6, T02E1.9, T03F7.14, T03F7.8, T04D3.t4, T06D8.11, T06D8.13, T06D8.17, T08B6.64, T08G5.11, T10B5.3, T15B12.t1, T19B4.8, T19B4.9, T19C4.11, T19C4.16, T19H12.2, T22D1.3, T26A8.6, T27A3.12, T27A3.9, tba-2, tbb-1, thoc-7,
tim-1, top-2, trap-3, ttc-7, ugt-12, unc-31, unc-85, usp-4, vamp-7, vha-18, vps-32.1, W01D2.3, W01D2.7, W01D2.9, W03B1.5, W03C9.5, W04D2.14, W04D2.7, W05F2.3, W05F2.6, wip-1, xrn-2, Y111B2A.1, Y111B2A.12, Y111B2A.2,
Y111B2A.34, Y17G9B.5, Y22D7AL.10, Y24D9A.10, Y24D9A.11, Y24D9A.9, Y37A1B.334, Y37A1B.t1, Y37E3.20, Y37E3.29, Y38E10A.22, Y38E10A.24, Y38E10A.31, Y38E10A.t1, Y38F2AR.16, Y39B6A.43, Y39G10AR.24, Y39G10AR.26, Y41D4B.4, Y43D4A.t2, Y43F8C.22, Y45F10B.59, Y48A6C.10, Y53F4B.47, Y55F3AR.2,
Y55F3BR.17, Y55F3BR.9, Y57E12AL.1, Y57E12AL.6, Y57G11C.35, Y62F5A.14, Y62F5A.15, Y62F5A.16, Y65A5A.25, Y65A5A.t1, Y65A5A.t2, Y67A10A.14, Y69A2AR.41, Y69A2AR.t2, Y71H2AM.20, Y73B6A.14, Y73B6BL.45, Y74C9A.6, Y75B8A.23, Y82E9BR.30, zen-4, ZK265.10, ZK265.11, ZK897.3, ZK899.10,
ZK899.9, ZK899.t1, ZK930.13, ZK994.7, ZK994.t2
